JHUEM7
Homo sapiens, Harmonizome dataset DepMap CRISPR Gene Dependency

Endometrial Carcinoma cell line (Cancer Dependency Map)

Link: https://depmap.org/portal/cell_line/ACH-000993
Set type: cell line
Association: gene-cell line associations by sensitivity of cell line to gene knockdown
Measurement: relative cell proliferation

Genes (1116):
PCDHGB6, MSH6, OPTN, PNPLA2, CLCNKA, EME2, EBF4, ZNF613, ARFGAP2, EIF5A2, TRPM5, UGT2B17, EID3, PHYH, ADAMTS15, CHST7, ZFR2, FAM229B, LRRC56, MTFR1L, BHLHE40, RPS6KA6, PHF7, LRG1, D2HGDH,
PPIB, FLYWCH1, TMEM14C, FIGNL1, LRRC3, CAPN14, GNRHR, LRRC74A, CLDN7, PRR23B, DGCR6, BTBD1, SLC9A4, LYRM9, GMEB1, RAB26, MAP3K21, TUB, LRIT3, DRC10, FAM194C, P2RX2, FAM174C, C11orf16, RAET1G,
AGO1, FGF9, TOP1MT, PAFAH1B2, CRACR2B, CHRND, GOLGA3, RGS19, CSF3R, RASSF5, GPR15LG, NUCB1, PAQR4, SNX22, TNFRSF1B, IL17C, ZIC2, RAB12, HS6ST3, NT5C, CXCL6, UIMC1, TBC1D13, EFNA4, APOL3,
UBE4A, PEX5L, HYAL3, BCL3, RXFP4, MECOM, LMNTD2, CCDC110, FAM89A, CEACAM4, NANOS3, SLC38A9, SLC24A3, DLL1, RTP4, SLURP2, FAM167B, CATSPERD, EFCAB7, CEP70, MMP28, EGLN3, TNNI2, SNED1, RHNO1,
RABAC1, IFT80, AGAP1, PDP2, HYLS1, JOSD2, TST, ZNF496, TMEM82, LCT, CDK5RAP1, MAP3K19, KCTD2, TNFRSF12A, SPATA19, TMED3, ESRP2, APRT, FAM181A, SIGLEC5, LIN7B, NRAP, KIDINS220, PANK3, SEBOX,
RAB25, FIRRM, FNDC11, MSANTD1, VCAN, NOXO1, NME3, SPSB3, RXRG, CCNL2, SLC34A3, SLC2A8, TTLL1, TP53AIP1, KCNG2, HNRNPLL, MPZL1, NOXRED1, RAB34, SCAI, ZNF185, MDP1, PRX, DFFB, PLEKHB2,
ELL3, CDK5RAP2, TF, FAM131C, SNTG2, MAGEE1, CASP9, SLC38A7, PAX1, ZCCHC17, ABCB6, ABCB8, WRAP53, TNIP1, RCAN3, HOXA5, ARL13B, RAB20, PTGES2, ZNF276, LCN2, SPACA9, RBP5, FOSL2, NLRP11,
SPATA31E1, P4HTM, PPM1K, ZC3H12A, ACAP1, AGRN, PIDD1, KCNRG, HELQ, HSD11B2, MKNK2, ADGRG5, SPSB1, ZNF423, SMIM29, ZMYND10, KLC3, NKIRAS1, CRY2, PLEC, HEMGN, ZNF282, RUSC1, OTOS, CHAMP1,
ANTKMT, VAMP4, TOB2, MAPK15, ZNF260, BICDL2, PIP5KL1, GPR21, CFAP70, NPRL2, TMEM120B, TMEM106A, FBXW9, CDH15, TXLNA, NAPRT, RNF216, SLC39A2, THY1, EID2, BSDC1, CDO1, ZMYM3, ATXN7L1, EBI3,
PGPEP1, STX10, SWI5, LRFN3, PDIA4, GLS2, ASH1L, RAD54L, LCN8, C20orf144, ST3GAL3, FBXO17, FBXO45, LCN10, KDM5A, IL1RN, DNM1, TBC1D2, ARHGEF11, STAMBPL1, MYCBPAP, ITFG2, RASSF7, GRAMD2A, DDIT4,
SLC17A3, ADGRB1, RBBP8NL, SLC2A4RG, UNC119, NFKB2, OR5V1, LCMT2, RUNDC1, TMEM177, ZGRF1, STRADA, EFCC1, KCTD15, LRRC4B, ZDHHC2, PSMB10, OR14J1, FAXDC2, IFT38, MOB2, GLI4, NXNL2, CD151, UNC5D,
SPATA24, IQCC, GATD1, PRR7, SLC25A22, THBS3, EGFL7, CCNE1, RELL1, PSKH2, CTPS2, CEP164, DDI1, ZNF696, CYP2C19, IFNGR2, SKIC3, HCFC1R1, SFXN3, L3MBTL2, DTD2, NIT1, PCGF3, ARHGEF33, IFNA7,
BBS4, PAX8, QDPR, RBM27, SLC41A1, CIRBP, NRGN, CCDC50, MACROD2, NIPSNAP1, HS3ST1, BBOF1, PCDH20, GABRA5, SLC27A5, VAMP5, ANKRD24, IL32, HIVEP1, VWA1, FKTN, ABHD13, TMEM214, TMIGD1, MZF1,
MINK1, ZIC5, ARL10, LRRC45, PUSL1, CCDC61, LAMA1, SERHL2, SH3GL1, BRI3BP, MLLT3, TEK, FRAT1, TUFT1, HPF1, PDHA2, UBE2E1, SLC38A1, SPP1, USF1, FBH1, HHATL, PRIMPOL, KLHDC9, ERICH3,
AFAP1L2, SPRN, RAB35, IL9R, BTN1A1, TMEM184A, GTSF1, MMP21, NR0B2, C11orf87, NDP, SPIDR, ANKRD16, CBY1, NODAL, TIMP3, TIGD5, SEMG1, OR2A12, TSPAN33, LEPROTL1, CD84, ABCG8, TSPYL4, PRMT2,
FGFBP3, KIAA0930, ZNF589, OR13C5, WDR93, USP42, VAV3, RABL6, ATG16L2, ARC, PTPRB, DAND5, DDR1, PILRB, ZNF425, EDN1, RRM2B, PDZD7, PNPLA3, HAP1, PSME3, RPL22L1, TMEM139, CKB, ARSL,
ATF6B, EPHX1, SEMA3G, DPP9, ITGB1BP1, CCL21, BAX, GLUD1, BAG5, PEX26, TRANK1, LSR, CPA2, PPDPFL, XAGE2, CLDN9, SERF2, RHPN1, PMM1, NCOA6, OTUD4, TK2, SPAG6, NIPAL1, GCSAM,
OVOL2, HEPHL1, WNT8B, PCNT, ADPRS, FHIP2A, APEH, CIP2A, ZNF202, HROB, SSNA1, HOXD9, GLT8D1, XXYLT1, BOD1, ARHGDIG, CHM, ANXA2R, DGCR6L, LMOD2, CETP, TMEM38A, VSIG10L, TDP1, SDC4,
SYT5, CRY1, GBP1, FAM219A, NPPC, PCDHB7, MBNL2, SFMBT1, TSPAN4, KRT4, SPATC1, LRRC46, COA8, SYDE1, CLIC2, TMEM263, VAMP3, SLC15A1, ANO9, HSPA4L, CBX2, SLC22A8, PSTPIP1, GALNT12, KCNJ13,
PDLIM2, FOXH1, SHCBP1, SLC30A5, VTN, PHGR1, PRKAB2, TSPAN5, TCFL5, ZC3H3, AGMAT, KYAT1, FBXL18, PLPPR2, MBD3, DPY19L2, RNF181, SIRPB1, ISYNA1, GNB3, PHYHD1, ARMC6, OPN5, CCDC142, ODF4,
PRAMEF11, SLC11A2, STK36, FADS3, RIPPLY2, CAPN10, NFKBIZ, RRP8, PDXP, TMEM54, CERCAM, FIG4, TMEM9B, FAM174A, MCCD1, H4C16, HIF1A, RBBP9, MSH2, BBLN, SUN3, BCDIN3D, POU3F3, OR4F15, PALM3,
MVB12A, ART5, SFTPD, LRRC59, DNAJC1, PMS2, PDCD1, OR2H2, CLEC10A, PWWP3A, NCF2, ZSCAN22, ZNF681, PLEKHM2, LY6K, GAN, SLC67A2, FAM149B1, CYP2U1, SACK1E, ATM, CD40, DHX57, RECK, PTGR2,
SNX21, OR52D1, DNHD1, DUSP19, IGSF10, NTMT1, MEX3A, CLDN6, ZNF511, RD3, ZNF704, SLC4A2, MOB3A, TMPPE, MLN, BCL2L13, C2CD2L, C21orf58, PLEKHH3, ATL1, ZBTB3, CHAD, TSACC, TBKBP1, ANHX,
TUBB2B, SAGE1, NEIL1, OR4S2, LRRC3B, SHISA4, UBE2Q1, SLAMF6, CCDC102A, DCAKD, KAZALD1, SPHKAP, ICAM4, NR1H4, SPEF1, CSNK2A1, CPT2, FEZ1, ARID5B, GPATCH8, PKNOX2, CERS4, ZNF133, SUPT7L, MEI4,
SECTM1, CHMP1A, LGI2, FAAP20, WDR87, BMAL2, ZNF699, XPNPEP1, TMEM220, FAM229A, TMEM18, CCSAP, AMMECR1L, FBXL13, CST11, SHROOM2, NRARP, CENPX, RHBDF1, DPPA4, HNF1B, CLTB, EIF4EBP2, SIRT7, DACT3,
ZC3H12B, PHF21A, SAMHD1, CLDN23, BDH2, TRNP1, SPEG, PHF13, DIABLO, GLIPR1, CHPF, SLC16A13, JUND, RIMBP2, FAM221A, ABHD15, CYP2E1, HCRTR1, CDK19, ZNF707, LRRC41, GRIN2D, POLK, ZNF629, CNIH4,
H1-3, GARNL3, ZNF787, CLEC4E, C2CD4A, CNDP2, CNKSR1, CST7, PCMT1, FYCO1, NAGLU, DUSP15, TAP1, CSPP1, POGLUT2, SPMIP4, GOLGB1, SNTB2, OR2B2, IL6R, IZUMO3, C8orf33, PROCA1, CYTH2, ZNF510,
TRIM52, SCNN1B, FBXO47, RASA3, KRTCAP3, DUS1L, VWA7, ABL2, NOTO, PLD4, NAB1, TUBA8, ST14, AMDHD2, TXNL1, FAM86B2, CLEC3B, H4C8, PGAM5, NPB, CC2D2A, DDX43, POLL, KCND1, PHPT1,
ARRDC2, AK7, TYW5, CRMP1, USP17L10, PIP4K2C, TLCD1, OR52B6, H4C1, BZW1, ALDOC, PARD6G, ANKRD17, HS1BP3, TRIM55, CDC25A, ZNF324B, ASCL3, ZNF562, FOXO4, AEN, H2BC26, LIMD2, ACTN4, GNG4,
MED25, PEAK3, COL4A1, THAP8, SMIM15, TNK1, TTLL12, OR2W3, TPGS1, C1QA, KREMEN2, ACP3, MRFAP1L1, GNG13, CREB3L4, PABPC1L, SPATA45, CIMAP1A, FRS3, CIROZ, OR52I1, FAM53C, MYL5, PEX11A, HRAS,
MMP19, OGA, IER3, SH3GL3, PDE6B, MGAT3, RNF139, KNG1, HEY2, DEDD, CAMK2D, LAMP5, LGALS7, RNF152, STIM1, CLNK, CISD3, CCDC137, SPO11, CABCOCO1, AGXT, C2orf68, IFT70B, OR8B4, PBK,
H2BC17, ATOH7, CHRDL2, FRMD4B, GALNT10, ASB16, PRKCA, UBXN11, GBX2, CCDC93, SYNGR4, MYBPC2, H2BC7, MROH6, TMEM9, NOS3, CMTM3, COLEC11, CCN5, GAS2L2, COMTD1, ZNF695, SMOC2, C19orf33, ARRDC1,
CST1, ZDHHC23, KCTD14, CAMSAP2, NAT16, LGALS3BP, TENM1, MEX3B, KLHL17, CALML4, CELA2B, TMEM115, ASF1A, FCGR3A, ADNP, INPP5E, C14orf119, SALL3, FNDC10, LETMD1, SFN, CZIB, IFI35, GPR20, NUDT11,
PUS1, PGK2, EXD1, NFKBIE, SKIC2, HOXC12, BTN2A1, LCN6, PDZK1IP1, NHS, TMEM127, OR5AK2, OR2A5, KAT6A, HBS1L, CRACR2A, NAP1L4, ZDHHC16, PXN, RSPRY1, PEX39, ACP4, SMG8, ZACN, XRRA1,
SDF2, NEO1, XAF1, NECTIN1, CENPF, TXLNG, CEP68, BBS2, ZP2, GRID1, LMAN2, LCN15, PITX3, PCGF6, RAB5A, C16orf95, PITPNM2, MSRA, PALB2, MICALL1, STX12, UQCC5, ALMS1, ST3GAL1, CNGA2,
H2BC10, EIF4E3, KRTAP15-1, STRBP, H3C4, B3GALT2, FANCM, XPR1, MMP26, KCNS2, CTTNBP2NL, KLHL11, H1-2, PRRC1, ATP2A3, TRIM8, APH1B, SPRY2, HEXIM2, CEP63, FBXL19, LORICRIN, SLC6A13, NAA40, KCNJ6,
DHRS11, THAP12, ACAD8, POLDIP3, CCDC181, WNT7A, CIC, KRT78, CDCP1, CENPU, BTG2, ALDH6A1, CFAP73, TXNDC12, PGBDF, SFXN2, C2orf78, VSTM5, NDUFV3, ZSWIM3, AKIP1, N4BP2, SCN9A, ITPR1, PAQR6,
LACTB, GOLGA4, CEP131, FBXO28, ZNF439, MCEE, PPP1R15A, PLA2G12B, SOCS6, RAB15, CYP7A1, SLC17A1, SMAP1, DEPP1, UNC45A, CUL9, TRMT1L, OR2G6, TRAF4, NSD2, RASA2, ANKK1, ZSCAN32, DGAT2, HCST,
SPNS2, ZNF398, ISG20, PPID, SH3BP5L, SIGMAR1, PFN4, TMEM223, TSPAN15, PLA2G1B, KHK, PLXNA3, RNF7, REV3L, AKAP14, RGS10, CNTF, PPP4R1, R3HDM2, CCDC9, GPX6, TEPSIN, ZCCHC10, MUTYH, GABBR1,
LRRFIP2, BRCA2, ACAA2, C17orf67, ZNF212, OARD1, NECAP1, EEF1AKMT3, AKAP7, TAS2R46, RDH5, KIF26A, ZNF683, MCM9, PRR27, AVEN, ZNF512B, AGAP2, PGBD2, CACNA1D, WDR38, EFHC1, UGT1A7, NME2, AMBRA1,
SHOC1, GBGT1, APC2, BBS12, C12orf57, REST, RHOU, IL38, ACAP3, AARSD1, ACTBL2, ANKS6, ZNF331, RPS27L, RLBP1, MAN2B2, IDE, PHLDB3, CDK2AP1, PAFAH2, OR4C11, NKAIN1, ZNF575, PCCA, FOXQ1,
STOM, CDK20, ARMC3, FAM120AOS, DNAJB2, CTRC, TYSND1, KLK4, CD163, SPAG5, NIPSNAP3B, DEF8, ZSWIM8, FAM177A1, CLIC4, CCDC62, PUM3, GRIN3A, LLGL2, FAM217B, FUOM, CA3, TAS2R31, CEP170B, CCDC9B,
HSD17B7, SCAND1, CUTA, SNAP47, TMEM87B, PTK6, SLC35F6, PBX4, CTSH, OSBPL7, SCAMP4, FAM89B, TMEM89, AP1S2, HTR3E, PLIN4, OR10G4, TRIM10, ZNF214, RNF130, KRTAP5-9, PRDX3, ANKLE1, TPH2, DMPK,
EML2, LUZP4, PUM2, C2orf69, TMEM141, ZDHHC8, IQSEC2, PCDHA13, IER2, RPE65, MT1G, TBC1D22B, DTNBP1, ARRDC5, RAD54B, RSAD1, FITM1, CDC37L1, FREM3, LAT, SIVA1, SAP30, TBC1D23, CCNB3, RAVER1,
MGA, MT1X, PRSS27, SERPINE2, ACSL5, POU1F1, ATG2A, ZFYVE1, NAALAD2, SMTNL2, CHST14, GTF2H5, GIMAP1, OR6C6, PTPN18, UBR2
